# WP_MITOCHONDRIAL_LONG_CHAIN_FATTY_ACID_BETA_OXIDATION

Organism: Homo sapiens
Source: MSigDB 2026.2.Hs, WikiPathways

Mitochondrial long chain fatty acid beta oxidation

Members (17):
- ACSL3 (acyl-CoA synthetase long chain family member 3)
- ACADS (acyl-CoA dehydrogenase short chain)
- ECI1 (enoyl-CoA delta isomerase 1)
- CPT2 (carnitine palmitoyltransferase 2)
- EHHADH (enoyl-CoA hydratase and 3-hydroxyacyl CoA dehydrogenase)
- SCP2 (sterol carrier protein 2)
- ACSL1 (acyl-CoA synthetase long chain family member 1)
- ACADM (acyl-CoA dehydrogenase medium chain)
- HADHA (hydroxyacyl-CoA dehydrogenase trifunctional multienzyme complex subunit alpha)
- ACADVL (acyl-CoA dehydrogenase very long chain)
- PECR (peroxisomal trans-2-enoyl-CoA reductase)
- CPT1A (carnitine palmitoyltransferase 1A)
- ACSL4 (acyl-CoA synthetase long chain family member 4)
- SLC25A20 (solute carrier family 25 member 20)
- ACSF2 (acyl-CoA synthetase family member 2)
- ACADL (acyl-CoA dehydrogenase long chain)
- HADH (hydroxyacyl-CoA dehydrogenase)

Exact source: WP368
